Organism: Homo sapiens
Source: Harmonizome dataset GAD Gene-Disease Associations
Set type: disease
Association: gene-disease associations curated from genetic association studies
Measurement: genetic association by data aggregation from genome-wide association and other genetic association studies

Genes (14):
- FABP2 (fatty acid binding protein 2)
- F2 (coagulation factor II, thrombin)
- LIPC (lipase C, hepatic type)
- BRAP (BRCA1 associated protein)
- ARMS2 (age-related maculopathy susceptibility 2)
- ALOX5 (arachidonate 5-lipoxygenase)
- LTA (lymphotoxin alpha)
- ADAMTS7 (ADAM metallopeptidase with thrombospondin type 1 motif 7)
- PRDX6 (peroxiredoxin 6)
- CETP (cholesteryl ester transfer protein)
- F5 (coagulation factor V)
- ADH1B (alcohol dehydrogenase 1B (class I), beta polypeptide)
- FGB (fibrinogen beta chain)
- AGTR1 (angiotensin II receptor type 1)

Set: atherosclerosis; myocardial infarction
disease cluster belonging to disease group cardiovascular (Genetic Association Database)
